Organism: Homo sapiens
Source: Human Phenotype Ontology gene annotations

Genes with this phenotype in their diseases (1):
- TACSTD2 (tumor associated calcium signal transducer 2): gelatinous drop-like corneal dystrophy (OMIM:204870); Gelatinous drop-like corneal dystrophy (ORPHA:98957, frequent)

Phenotype: Corneal foreign body sensation
A perception that an object is in contact with the eye.
Identifier: HP:0034804
Synonyms: Conjunctival foreign body sensation; Foreign body sensation in the eye
Parent terms: is a Abnormal eye physiology
